Organism: Danio rerio
Source: Gene Ontology annotations
Aspect: cellular component
Evidence codes: IBA biological aspect of ancestor

Genes annotated directly (2):
- bard1 (BRCA1 associated RING domain 1): part of, IBA
- si:dkey-74k8.4 (si:dkey-74k8.4): part of, IBA

GO term: BRCA1-BARD1 complex
A heterodimeric complex comprising BRCA1 and BARD1, which possesses ubiquitin ligase activity and is involved in genome maintenance, possibly by functioning in surveillance for DNA damage.
Identifier: GO:0031436
Parent terms: is a nuclear ubiquitin ligase complex
